glycerol metabolic process
Macaca mulatta, Gene Ontology annotations

The chemical reactions and pathways involving glycerol, 1,2,3-propanetriol, a sweet, hygroscopic, viscous liquid, widely distributed in nature as a constituent of many lipids.

Identifier: GO:0006071
Synonyms: glycerol metabolism
Parent terms: is a carbohydrate metabolic process; is a polyol metabolic process
Child terms with annotated genes: glycerol biosynthetic process (3); glycerol catabolic process (5)
Aspect: biological process
Evidence codes: IBA biological aspect of ancestor; IEA electronic annotation

Genes annotated directly (4):
- GK (glycerol kinase): involved in, IBA; IEA
- GK2 (glycerol kinase 2): involved in, IBA
- GK5 (glycerol kinase 5): involved in, IBA
- LOC705001: involved in, IBA

Genes annotated directly: involved in, IEA (11):
- ANGPTL3 (angiopoietin like 3)
- COQ2 (coenzyme Q2, polyprenyltransferase)
- COQ3 (coenzyme Q3, methyltransferase)
- GDE1 (glycerophosphodiester phosphodiesterase 1)
- GDPD1 (glycerophosphodiester phosphodiesterase domain containing 1)
- GDPD2 (glycerophosphodiester phosphodiesterase domain containing 2)
- GDPD3 (glycerophosphodiester phosphodiesterase domain containing 3)
- GDPD4 (glycerophosphodiester phosphodiesterase domain containing 4)
- GDPD5 (glycerophosphodiester phosphodiesterase domain containing 5)
- GPCPD1 (glycerophosphocholine phosphodiesterase 1)
- TKFC (triokinase and FMN cyclase)

Further genes annotated to more specific terms (3):
PCK2, PGP, PCK1
